# 7BS 2'O-ribose DNA/RNA methyltransferases

Organism: Homo sapiens
Source: HGNC gene groups

Members (10):
CMTR1 CMTR2 FBL FBLL1 FTSJ1 FTSJ3 HENMT1 MRM2 TRMT13 TRMT44

Identifier: HGNC group 2062
Parent terms: subgroup of 7BS DNA/RNA methyltransferases
